Organism: Homo sapiens
Source: Enrichr library Orphanet Augmented 2021
Set type: genes associated with a disease
Resource: http://www.orphadata.org/

Genes (101):
- SNX4 (sorting nexin 4)
- SCFD1 (sec1 family domain containing 1)
- EIF2A (eukaryotic translation initiation factor 2A)
- DLD (dihydrolipoamide dehydrogenase)
- PSMB1 (proteasome 20S subunit beta 1)
- GDI2 (GDP dissociation inhibitor 2)
- CCNC (cyclin C)
- XRN2 (5'-3' exoribonuclease 2)
- SRP54 (signal recognition particle 54)
- PIGF (phosphatidylinositol glycan anchor biosynthesis class F)
- MMADHC (metabolism of cobalamin associated D)
- SARNP (SAP domain containing ribonucleoprotein)
- NUP54 (nucleoporin 54)
- RARS2 (arginyl-tRNA synthetase 2, mitochondrial)
- NIFK (nucleolar protein interacting with the FHA domain of MKI67)
- YME1L1 (YME1 like 1 ATPase)
- GPN1 (GPN-loop GTPase 1)
- TAF1B (TATA-box binding protein associated factor, RNA polymerase I subunit B)
- RWDD4 (RWD domain containing 4)
- COPS2 (COP9 signalosome subunit 2)
- TIPRL (TOR signaling pathway regulator)
- ASCC3 (activating signal cointegrator 1 complex subunit 3)
- LRRC40 (leucine rich repeat containing 40)
- NAA35 (N-alpha-acetyltransferase 35, NatC auxiliary subunit)
- DHX29 (DExH-box helicase 29)
- PLRG1 (pleiotropic regulator 1)
- COPB2 (coat protein complex I subunit beta 2)
- ADH5 (alcohol dehydrogenase 5 (class III), chi polypeptide)
- COMMD2 (COMM domain containing 2)
- TBC1D23 (TBC1 domain family member 23)
- PSMC2 (proteasome 26S subunit, ATPase 2)
- HAUS1 (HAUS augmin like complex subunit 1)
- VTA1 (vesicle trafficking 1)
- MAP3K7 (mitogen-activated protein kinase kinase kinase 7)
- PTS (6-pyruvoyltetrahydropterin synthase)
- GOLT1B (golgi transport 1B)
- KATNA1 (katanin catalytic subunit A1)
- DPM1 (dolichyl-phosphate mannosyltransferase subunit 1, catalytic)
- MRPL39 (mitochondrial ribosomal protein L39)
- ASNSD1 (asparagine synthetase domain containing 1)
- COPB1 (coat protein complex I subunit beta 1)
- RTRAF (RNA transcription, translation and transport factor)
- PRPF40A (pre-mRNA processing factor 40A)
- SHLD2 (shieldin complex subunit 2)
- MYNN (myoneurin)
- IFT74 (intraflagellar transport 74)
- EIF3E (eukaryotic translation initiation factor 3 subunit E)
- TMED2 (transmembrane p24 trafficking protein 2)
- PPIL4 (peptidylprolyl isomerase like 4)
- AP3B1 (adaptor related protein complex 3 subunit beta 1)
- PSMC6 (proteasome 26S subunit, ATPase 6)
- UCHL3 (ubiquitin C-terminal hydrolase L3)
- GTF3C3 (general transcription factor IIIC subunit 3)
- GOLGA5 (golgin A5)
- ASF1A (anti-silencing function 1A histone chaperone)
- SNX6 (sorting nexin 6)
- ZCCHC10 (zinc finger CCHC-type containing 10)
- GTF2H1 (general transcription factor IIH subunit 1)
- DDX50 (DExD-box helicase 50)
- PRKRA (protein activator of interferon induced protein kinase EIF2AK2)
- PEX3 (peroxisomal biogenesis factor 3)
- PWP1 (PWP1 homolog, endonuclein)
- PRRC1 (proline rich coiled-coil 1)
- MAGOHB (mago homolog B, exon junction complex subunit)
- NDUFS4 (NADH:ubiquinone oxidoreductase subunit S4)
- TXNDC9 (thioredoxin domain containing 9)
- AIMP1 (aminoacyl tRNA synthetase complex interacting multifunctional protein 1)
- ZUP1 (zinc finger containing ubiquitin peptidase 1)
- TAF2 (TATA-box binding protein associated factor 2)
- DCAF13 (DDB1 and CUL4 associated factor 13)
- RBIS (ribosomal biogenesis factor)
- CPSF3 (cleavage and polyadenylation specific factor 3)
- PIBF1 (progesterone immunomodulatory binding factor 1)
- RMND1 (required for meiotic nuclear division 1 homolog)
- RIOK2 (RIO kinase 2)
- TTC27 (tetratricopeptide repeat domain 27)
- PGM3 (phosphoglucomutase 3)
- ORC3 (origin recognition complex subunit 3)
- ANAPC10 (anaphase promoting complex subunit 10)
- NMD3 (NMD3 ribosome export adaptor)
- ZC3H15 (zinc finger CCCH-type containing 15)
- MRPL47 (mitochondrial ribosomal protein L47)
- YIPF5 (Yip1 domain family member 5)
- COPS4 (COP9 signalosome subunit 4)
- SF3B6 (splicing factor 3b subunit 6)
- ALG5 (ALG5 dolichyl-phosphate beta-glucosyltransferase)
- PSMA3 (proteasome 20S subunit alpha 3)
- TGDS (TDP-glucose 4,6-dehydratase)
- OSTC (oligosaccharyltransferase complex non-catalytic subunit)
- NAE1 (NEDD8 activating enzyme E1 subunit 1)
- RARS1 (arginyl-tRNA synthetase 1)
- HBS1L (HBS1 like translational GTPase)
- EIF3M (eukaryotic translation initiation factor 3 subunit M)
- NEDD1 (NEDD1 gamma-tubulin ring complex targeting factor)
- GNPAT (glyceronephosphate O-acyltransferase)
- C11orf58 (chromosome 11 open reading frame 58)
- DARS1 (aspartyl-tRNA synthetase 1)
- SS18 (SS18 subunit of BAF chromatin remodeling complex)
- GLRX3 (glutaredoxin 3)
- NSMCE2 (NSE2 SUMO ligase component of SMC5/6 complex)
- USO1 (USO1 vesicle transport factor)

Set: Pontocerebellar hypoplasia type 6 ORPHA:166073
